# single-strand break-containing DNA binding

Organism: Homo sapiens
Source: Gene Ontology annotations
Aspect: molecular function
Evidence codes: IBA biological aspect of ancestor; IDA direct assay

Binding to damaged DNA containing single-strand breaks (SSBs).

Genes annotated directly (3):
- APTX (aprataxin): enables, IBA
- PARP1 (poly(ADP-ribose) polymerase 1): enables, IDA PMID:36323657
- XRCC1 (X-ray repair cross complementing 1): enables, IDA PMID:36323657

Identifier: GO:1990165
Synonyms: single-strand break-containing damaged DNA binding; SSB-containing DNA binding
Parent terms: is a damaged DNA binding
